Cell type: Dendritic cell, Brain
Species: Mus musculus
Database: CellMarker 2.0
Cell Ontology: CL:0000451
Papers: Single-cell profiling identifies myeloid cell subsets with distinct fates during neuroinflammation. Science (New York, N.Y.) 2019 (PMID 30679343) | A single-cell atlas of mouse brain macrophages reveals unique transcriptional identities shaped by ontogeny and tissue environment. Nature neuroscience 2019 (PMID 31061494) | CCR2 deficiency alters activation of microglia subsets in traumatic brain injury. Cell reports 2021 (PMID 34551293)
Tissue: Brain
Condition: normal

Marker genes (6):
- Batf3 (basic leucine zipper transcription factor, ATF-like 3): experiment (PMID 30679343)
- Clec9a (C-type lectin domain family 9, member a): experiment (PMID 30679343)
- Flt3 (FMS-like tyrosine kinase 3): experiment (PMID 30679343, 34551293)
- H2-Aa (histocompatibility 2, class II antigen A, alpha): experiment (PMID 31061494)
- Itgae (integrin alpha E, epithelial-associated): experiment (PMID 30679343)
- Zbtb46 (zinc finger and BTB domain containing 46): experiment (PMID 30679343, 34551293)
